rictor
Homo sapiens, Harmonizome dataset GeneRIF Biological Term Annotations

RPTOR independent companion of MTOR, complex 2. RICTOR and MTOR (FRAP1; MIM 601231) are components of a protein complex that integrates nutrient- and growth factor-derived signals to regulate cell growth (Sarbassov et al., 2004 [PubMed 15268862]).[supplied by OMIM, Mar 2008] (NCBI Entrez Gene Database, 253260)

Set type: biological term
Association: gene-biological term associations from literature-supported statements describing functions of genes
Measurement: association by literature curation

Genes (22):
- ITGB1 (integrin subunit beta 1)
- RPS6KB1 (ribosomal protein S6 kinase B1)
- IKBKB (inhibitor of nuclear factor kappa B kinase subunit beta)
- SGK1 (serum/glucocorticoid regulated kinase 1)
- CDC42 (cell division cycle 42)
- AKT1 (AKT serine/threonine kinase 1)
- RICTOR (RPTOR independent companion of MTOR complex 2)
- HSPA4 (heat shock protein family A (Hsp70) member 4)
- ARHGDIB (Rho GDP dissociation inhibitor beta)
- CRTC2 (CREB regulated transcription coactivator 2)
- RPTOR (regulatory associated protein of MTOR complex 1)
- EGFR (epidermal growth factor receptor)
- FOXO1 (forkhead box O1)
- FOXO3 (forkhead box O3)
- CUL1 (cullin 1)
- GSK3B (glycogen synthase kinase 3 beta)
- RAC1 (Rac family small GTPase 1)
- INS (insulin)
- MTOR (mechanistic target of rapamycin kinase)
- CHUK (component of inhibitor of nuclear factor kappa B kinase complex)
- SESN3 (sestrin 3)
- MAPKAP1 (MAPK associated protein 1)
